# REST (RE1 silencing transcription factor)

Organism: Homo sapiens
Source: ChEA3 tissue library, endocrine glands
Content: genes co-expressed with the factor in samples of this tissue

Co-expressed genes (300):
ERBIN, BRWD3, TUT7, NUP98, ZBED6, USP32, CELF1, RNF169, UBE4A, SCAF8, OMG, SKIL, ANKRD17, NOTCH2, TMPPE, USP24, AC092881.1, DIS3, ZC3H11A, SON, RBM15, SMG1, ZKSCAN8, NBPF19, ZNF644,
RP11-767N6.2, SP4, KMT2A, CLTC, FHIP1A, AL109923.1, KLHL11, TET2, TRIM37, MORC3, PWWP2A, USP9X, CCNT1, ZNF407, QSER1, MFAP3, FRYL, ICE1, ZNF805, GCNT7, ZSWIM6, FOXJ3, MYSM1, DYRK1A, ZNF460,
TYRO3P, TLK2, AGFG1, FNDC3B, SCYL2, UBR4, RIC1, SRFBP1, NUFIP2, ATP13A3, RIF1, ZNF292, JMJD1C, CHD1, NFAT5, PTAR1, MED1, OSBPL8, UHRF2, BACH1, CHD2, NBPF10, SWT1, HIVEP2, MAP3K4,
NF1, LTN1, NOTCH2NLA, RBM12, ZNF782, PPP1R15B, RP11-474L11.5, ZNF800, SLK, ANKRD50, UBXN7, GOLGA4, INO80, DIP2B, FASTKD2, ADAM17, PHIP, RBM27, SMG1P3, LARP1B, KDM6A, PUM1, AC002400.1, DDX6, OTUD3,
EXOC8, ARHGAP5, CEP350, ZNF281, TRAPPC10, SPAG9, CHD8, ATP11B, GNA13, BDP1, EEA1, SP1, RP11-393I2.2, RLIM, ZNF654, ZFC3H1, HEATR1, RAB3GAP2, MAPK6P3, AC008072.1, ATP8A2P2, MARCHF7, ZBTB34, NPAT, NRIP1,
PEAK1, NIPBL, BTBD1, CBL, MED13, LCORL, SMCHD1, AL136097.1, TRIO, ZBTB6, ATXN1, ZCCHC2, SEC24A, AHCTF1, CCDC93, SRP72P2, SYNJ1, VPS13B, HECA, PHB1P12, VEZF1, LPIN2, SLC25A39P1, ZNF451, RP11-201O14.1,
ZNF484, RPS6KC1, ADAM20, PPP6R3, ZBTB11, RP11-397P13.6, NBPF14, USP37, ASH1L, MDN1, LYST, RPRD1B, ENTPD7, VPS26C, NCOA3, ZBTB40, AFTPH, CMTR2, ZNF670, CAMSAP2, MOB1A, CBX5P1, ATXN7, USP34, PKN2,
MID1, RBM33, ZBTB26, RP11-192M23.1, CWC22, NBPF9, MARK2P8, NEDD4, LIN54, DIDO1, TCF20, RTTN, RLF, GAPVD1, FUBP1, ZBTB33, SART3, TFPI, KLHL24, TATDN1P1, NEMP1, CCNT2, WAPL, FER, PPP1R12A,
ANKHD1, HNRNPA1P68, UTP20, RP11-75A9.3, SHOC2, NR1D2, DENND4C, TAS2R30, ZSCAN20, HECTD2, MTX3, HNRNPA1P49, CTD-2540L5.9, IQGAP1, MAPK6, TAS2R18P, ASCC3, KANSL1, H1-4, DYNC1H1, ZNF17, FAM135A, RP11-18B3.2, TOGARAM1, CACUL1,
RP11-63K6.1, ZNF136, FEM1C, UBE3A, GATAD2B, KPNA4, ZNF207, SEC23IP, FBXW7, BIRC6, NUP153, ANKRD28, SBNO1, POLR3D, RP1-37M3.8, RANBP2, LIN7C, BLZF1, TNPO1, SENP1, DHX8, CCNH, ATE1, WDFY3, TRIM33,
ADNP2, TNKS, PBRM1, ETF1, SMCR8, WASHC4, RPS3P2, SMG1P1, ZNF473, TRPM7, MON2, RAPGEF6, CCDC186, REV3L, TMPRSS15, XPO4, AP004289.1, PRP4K, CHIC1, ATF7IP, FNIP1, SOCS6, UBA6, CAPN7, BRAP,
POU2F1, GPBP1L1, XRN2, ZBTB21, RICTOR, TTI1, PANK3, FERP1, SEC24B, BRAF, SUMO4, DDX18P1, RP11-635N19.2, PHF8, ZNF35, PLEKHA8, MAP3K7, RC3H1, TAS2R20, RGPD8, URB1, TXLNG, ZNF143, PIK3C2A, WDR36
